GO term: mitochondrial membrane
Species: Macaca mulatta
Database: Gene Ontology annotations
Description: Either of the lipid bilayers that surround the mitochondrion and form the mitochondrial envelope.
Identifier: GO:0031966
Parent terms: is a organelle membrane; part of mitochondrial envelope
Child terms with annotated genes: mitochondrial outer membrane (184); mitochondrial inner membrane (429)
Aspect: cellular component
Further genes annotated only to more specific terms: 482
Evidence codes: IBA biological aspect of ancestor; IEA electronic annotation; ISS sequence or structural similarity

Genes annotated directly (8):
- ABCG2 (ATP binding cassette subfamily G member 2): located in, IEA; ISS
- AIFM2 (AIF family member 2): located in, IEA | is active in, IBA
- ALPL (alkaline phosphatase, biomineralization associated): located in, IEA | is active in, IEA
- GPER1 (G protein-coupled estrogen receptor 1): located in, IEA; ISS
- PGAM5 (PGAM family member 5, mitochondrial serine/threonine protein phosphatase): is active in, IEA
- SLMAP (sarcolemma associated protein): located in, IEA | is active in, IBA
- TOMM70 (translocase of outer mitochondrial membrane 70): is active in, IEA
- TRAF3IP3 (TRAF3 interacting protein 3): located in, IEA | is active in, IBA

Genes annotated directly: located in, IEA (157):
SLC39A9, PLN, VRK2, DARS2, COX3, HK1, SORD, AGK, LOC718510, SLC22A3, ACADM, COQ8A, HSD3B2, ATP8, BECN1, SLC8B1, HIGD1C, COX16, COX8A, MCUR1, TIMM21, KMO, COA3, NDUFS3, RNF185,
RAB11FIP5, UCP2, TSPO, ATP5MC1, NDUFAF4, COX4I1, LOC700087, SFXN2, LOC707476, LOC707227, HKDC1, PRKCA, SLC9B2, CYP11B1, STX17, RHBDD1, FLVCR2, HTRA2, NGRN, GHITM, SLC25A19, APOOL, NDUFA6, NDUFA1, RARS2,
ABHD6, COX6C, OXA1L, ACAD11, MFF, ETFDH, BNIP1, LYRM7, PNPLA8, RNF5, LOC705178, LOC696956, SLC30A9, COXFA4, APOO, LIMK2, YME1L1, SYNJ2BP, SFXN4, COX6B1, SLC22A4, GSDMD, SLC25A48, NDUFA2, BOK,
COX4I2, CANX, ABCD1, COX7C, SFXN5, SLC25A1, CARD19, ND4, HIGD1A, ATCAY, LOC114675523, MICU1, ZDHHC8, HSD3B1, IKBKE, COX7B, SLC25A2, COX1, SLC25A16, NDUFAB1, LOC706691, VPS13A, F6ZYK2, LOC713572, TMX1,
SLC25A20, SLC25A15, TMX2, CLU, ATPSCKMT, PPOX, SLC25A45, EXD2, ABCB7, LETMD1, NRP1, UBIAD1, BNIP3, ATP5MG, ATP5MC2, LOC695277, ATG9A, ABCB8, MAVS, LRRK2, CCDC90B, GRAMD4, TMEM126B, PEMT, RCC1L,
ND6, FKBP8, CYB5R3, ACAD9, COX5A, BCL2, ABCB10, UQCRFS1, PET100, SLC25A27, COX14, FECH, SFXN3, SFXN1, CYP11B2, LOC701554, LETM2, STARD13, OMA1, ATP5MK, AFG1L, HIGD2A, ND3, GPAM, ATP5MC3,
VDAC2, BNIP3L, HIGD1B, COX10, BCL2L1, TOMM40, SLC25A44

Genes annotated directly: is active in, IBA | located in, IEA (11):
- IFI27 (interferon alpha inducible protein 27)
- IFI27L2 (interferon alpha inducible protein 27 like 2)
- TMEM70 (transmembrane protein 70)
- IFI6 (interferon alpha inducible protein 6)
- ACADVL (acyl-CoA dehydrogenase very long chain)
- C19H19orf12 (chromosome 19 C19orf12 homolog)
- COX7A2 (cytochrome c oxidase subunit 7A2)
- TMEM14A (transmembrane protein 14A)
- RNF144B (ring finger protein 144B)
- COX2 (cytochrome c oxidase subunit II)
- PLEKHN1 (pleckstrin homology domain containing N1)

Genes annotated directly: is active in, IBA (12):
- A0A5F8AHJ1
- COX7A1 (cytochrome c oxidase subunit 7A1)
- COX7A2L (cytochrome c oxidase subunit 7A2 like)
- IFI27L1 (interferon alpha inducible protein 27 like 1)
- LOC702608 (transmembrane protein 14B)
- MT-CO2
- OPA1 (OPA1 mitochondrial dynamin like GTPase)
- SDHB (succinate dehydrogenase complex iron sulfur subunit B)
- SLC25A28 (solute carrier family 25 member 28)
- SLC25A37 (solute carrier family 25 member 37)
- TAFAZZIN (tafazzin, phospholipid-lysophospholipid transacylase)
- TMEM14B (transmembrane protein 14B)
